Organism: Homo sapiens
Source: Enrichr library DepMap CRISPR GeneDependency CellLines 2023
Set type: genes whose CRISPR knockout reduces the fitness of a cancer cell line
Resource: https://depmap.org/

Genes (849):
AAAS, AARS2, ABHD11, ACAD9, ACD, ACSL4, ACTR5, ADAT3, ADSS2, AGAP9, AHR, AHRR, AIFM1, AK2, ALAD, ALAS1, AMBRA1, ANAPC7, ANKRD11, ANKRD17, ANKRD49, ANKRD52, ANKRD54, ARF6, ARHGAP45,
ARID2, ARID3A, ARID4B, ARMC5, ARPC2, ATAD5, ATF7, ATIC, ATP13A1, ATP1B3, ATP23, ATP2B1, ATP5ME, ATP5MG, ATP5PF, ATPAF2, ATXN2L, ATXN7L2, ATXN7L3, AUP1, AURKAIP1, BAHD1, BAZ1B, BCL11A, BCL2,
BCOR, BCS1L, BLM, BLTP2, BRD1, BRD2, BRD7, BRIP1, BRPF1, BTAF1, C18ORF21, C1D, C1QBP, C6orf136, C9orf78, CA5A, CABIN1, CACNB3, CAD, CADM4, CAMLG, CAND1, CARNMT1, CARS2, CBFB,
CBLL1, CCDC106, CCDC137, CCNC, CCND3, CCNF, CD2BP2, CDCA3, CDIN1, CDK13, CDK6, CDS2, CDV3, CEBPG, CENPF, CEP55, CERS2, CHCHD3, CHD1, CHD8, CHKA, CHTOP, CIRSR, CIT, CITED2,
CLEC18B, CLK2, CLUH, CMC1, CMIP, CMTR2, CNBP, CNN2, CNOT11, CNOT4, CNOT9, COA3, COA4, COA5, COA6, COA7, COASY, COG2, COG4, COQ10B, COQ2, COQ3, COQ5, COQ6, COQ7,
COX10, COX11, COX14, COX15, COX16, COX19, COX4I1, COX5B, COX6B1, COX6C, COXFA4, CPOX, CS, CSDC2, CSDE1, CSK, CSTF2T, CTAGE9, CTBP1, CTC1, CTDNEP1, CUL2, CWC25, CXCL2, CYB5B,
CYC1, DARS2, DAXX, DCAF15, DCPS, DDI2, DDX1, DDX28, DDX31, DENND1C, DENND4A, DHODH, DHX29, DHX30, DICER1, DIDO1, DLD, DLGAP5, DLST, DNAAF5, DNAJB6, DNLZ, DOT1L, DPH1, DPH2,
DPH5, DPH6, DPY30, DRAP1, DROSHA, DUXA, DYRK1A, EARS2, ECSIT, EDC4, EDRF1, EED, EEFSEC, EFR3A, EHBP1L1, EHMT2, EIF4E2, EIF4H, EIF5AL1, EIF5B, ELOF1, EMC1, ENO1, ENSA, EP300,
EPN1, ERAL1, ERCC1, ERCC4, EZH2, FAAP100, FAF2, FAM168A, FAM25A, FAM50A, FANCA, FANCD2, FANCG, FANCI, FANCL, FAR1, FARS2, FASTKD4, FASTKD5, FBLIM1, FBXO11, FBXO7, FDX1, FH, FLCN,
FLI1, FOSL2, FOXK1, FOXRED1, FPGS, FRAT2, FUS, G3BP2, G6PD, GAB2, GAGE12H, GALE, GART, GATA2, GATAD2A, GATB, GCN1, GCSH, GET1, GET4, GFI1, GFM1, GFM2, GGNBP2, GIGYF1,
GLMN, GLRX5, GLS, GNB1, GNG5, GOLGA8M, GOLGA8N, GOLT1B, GOT2, GPAT2, GPIHBP1, GPS2, GRSF1, GTF2H5, GTPBP10, GTPBP8, H1-4, H1-5, H2AC7, H2AC8, H2BC3, H3-3B, H3C11, H3C3, HARS2,
HCCS, HCN2, HDDC2, HEATR3, HEMK2, HEXIM1, HIF1AN, HIGD2A, HK2, HLA-C, HLX, HMBS, HMX2, HMX3, HNRNPA1, HNRNPA1L2, HNRNPA2B1, HNRNPD, HNRNPF, HOXA9, HSBP1, HSD17B10, HSF1, HSPA14, HTRA2,
IBA57, ID2, IKZF1, IMMT, IMPDH2, INTS10, INTS13, INTS14, INTS15, IPO5, IPPK, IQGAP3, IREB2, IRF2, IRF2BP1, IRF2BP2, IRF8, ISCA1, ITPK1, JKAMP, JMJD6, KAT2A, KAT6A, KAT6B, KAT7,
KCNQ5, KCTD10, KDM8, KDSR, KEAP1, KGD4, KIDINS220, KIF14, KIF18B, KIF20B, KMT2A, KMT2B, KMT2D, KMT5B, KNTC1, KPNA2, KRAS, KRTAP10-9, KRTAP5-1, KRTAP5-3, LAMTOR4, LARP1, LARS2, LCE1B, LCMT1,
LDB1, LGALS9, LIAS, LIG1, LIPT1, LIPT2, LLPH, LMO2, LPCAT3, LRRC37A3, LRRC37B, LSM12, LSM14A, LST1, LYL1, MAPRE1, MARCHF5, MATR3, MBD2, MBNL1, MBTD1, MBTPS2, MCAT, MDH2, MDM2,
MDM4, MEAF6, MED10, MED13L, MED15, MED16, MED19, MED23, MED24, MED25, MED7, MEF2D, MEIS2, MEN1, METTL1, METTL17, METTL5, MICOS10, MICOS13, MIDN, MIOS, MIPEP, MKI67, MLLT1, MNT,
MORF4L1, MRE11, MRFAP1, MRM2, MRM3, MRPL11, MRPL13, MRPL14, MRPL15, MRPL16, MRPL17, MRPL18, MRPL19, MRPL20, MRPL22, MRPL23, MRPL24, MRPL28, MRPL3, MRPL40, MRPL42, MRPL46, MRPL47, MRPL48, MRPL50,
MRPL52, MRPL54, MRPL58, MRPL9, MRPS15, MRPS17, MRPS18B, MRPS2, MRPS25, MRPS26, MRPS27, MRPS28, MRPS30, MRPS31, MRPS33, MRPS35, MRPS6, MRPS7, MRPS9, MSI2, MSL1, MT2A, MTA2, MTF1, MTG1,
MTHFD1, MTHFD2, MTIF2, MTO1, MTRF1L, MTRFR, MUS81, MYB, MYBL2, MZT2A, NAA30, NAA35, NAA38, NAMPT, NARS2, NASP, NCDN, NCKAP1L, NDUFA1, NDUFA10, NDUFA13, NDUFA2, NDUFA5, NDUFA6, NDUFA8,
NDUFA9, NDUFAF3, NDUFAF5, NDUFAF6, NDUFAF7, NDUFB11, NDUFB2, NDUFB4, NDUFB5, NDUFB6, NDUFB8, NDUFC1, NDUFS1, NDUFS2, NDUFS3, NDUFS7, NDUFV1, NDUFV2, NFATC2IP, NFE2L3, NFRKB, NFU1, NGRN, NIPBL, NMNAT1,
NOA1, NONO, NPEPPS, NR2C2, NSMCE1, NSMCE2, NSUN4, NUBPL, NUFIP2, NUP188, NUP35, NUP37, OGA, OLA1, OR1D5, OR1E2, OR2T8, OR4N2, OR6C6, OR7D4, OR8A1, ORC3, OTUB1, OXSM, PAGR1,
PAN2, PAPOLA, PARN, PARS2, PAXIP1, PBX2, PCGF1, PCNP, PDCD5, PDE12, PDE7A, PDS5A, PDSS1, PDXK, PEDS1, PET117, PFAS, PGM3, PHF12, PIAS1, PICALM, PIK3R1, PIK3R2, PIK3R4, PIM1,
PLAGL2, PLCG2, PMM2, PMVK, PNISR, PNKP, POLE4, POLG, POLG2, POLR1G, POM121, POT1, PPA2, PPCDC, PPCS, PPM1D, PPM1G, PPME1, PPOX, PPP2R2A, PPP6C, PQBP1, PRAMEF18, PRCC, PRDM10,
PRMT7, PRORP, PRPF39, PRR22, PRRC2A, PRUNE1, PSMF1, PSMG1, PSTK, PTBP1, PTCD1, PTGES3, PTMS, PTPN2, PTPRA, PYM1, QRICH1, QRSL1, RAB5C, RAD54L2, RAF1, RANBP1, RARS2, RBFA, RBIS,
RBM12, RBM15, RBM18, RBM33, RBM34, RBM5, RBPJ, RBSN, RCE1, RCOR1, REEP4, RER1, REXO2, RFK, RFWD3, RHOA, RING1, RMI2, RMND1, RNASEH2A, RNASEH2C, RNF11, RNF168, RNF7, RPIA,
RPP25L, RPRD1B, RPRD2, RPS27L, RPUSD3, RPUSD4, RRM2B, RSF1, RSPH9, RTN4IP1, RTRAF, RTTN, SAFB, SCAF1, SCAF8, SCG5, SCO1, SCO2, SDHA, SDHAF1, SDHAF2, SDHB, SEPHS1, SEPHS2, SEPSECS,
SET, SETD1B, SETD2, SETD5, SFTA2, SHC1, SHMT2, SHOC2, SIAH1, SIK3, SINHCAF, SLC16A1, SLC19A1, SLC25A1, SLC25A26, SLC25A32, SLC25A38, SLC25A5, SLC25A51, SLC30A9, SLC31A1, SLC38A2, SLC52A2, SLC5A3, SLC6A6,
SLMAP, SLX4, SLX9, SMARCA4, SMARCC1, SMARCD1, SMG8, SMG9, SMS, SNRPA, SOCS5, SOS1, SOS2, SP1, SPEN, SPI1, SPTLC2, SPTSSA, SREK1, SREK1IP1, SRSF5, SSBP1, SSBP4, STAG2, STAT3,
STAT5A, STAT5B, STK11, STN1, STRIP1, STUB1, STX4, SUB1, SUCLA2, SUPT20H, SUPT7L, SUZ12, SVBP, SYNCRIP, TADA1, TADA2A, TADA2B, TADA3, TAF1D, TAF3, TAF5L, TAF6L, TAFAZZIN, TALDO1, TBL1XR1,
TCF3, TEDC1, TEFM, TEN1, TERT, TFAP4, TFB1M, TFG, THAP12, THOC6, TIMMDC1, TIPARP, TIPRL, TKT, TLE3, TM2D1, TM2D2, TM2D3, TMEM126B, TMEM242, TMX2, TNNT2, TNPO1, TOMM70, TOR1AIP2,
TOX4, TPRKB, TRIM28, TRIM61, TRIP12, TRIP13, TRIR, TRIT1, TRMT10C, TRMT61A, TRNAU1AP, TRUB2, TSC2, TSLIG3B, TTC14, TUBD1, TUBE1, TUBG2, TUFM, TWNK, TXNRD1, UAP1, UBA6, UBAP2L, UBE2E1,
UBE2G2, UBE2J2, UBE2K, UBE2Q1, UBE2S, UBE2T, UBE2V1, UBE2V2, UBE3D, UBE4B, ULBP2, UMPS, UQCC1, UQCC2, UQCC3, UQCR10, UQCR11, UQCRB, UQCRQ, UROS, USE1, USP1, USP17L13, USP32, USP48,
UTP14A, VAPA, VCF2, VEZF1, VEZT, VMA21, VPS16, VPS29, VPS45, VPS52, WAC, WARS2, WASHC3, WDR4, WDR44, WDR48, WDR59, WDR73, WDR89, WRAP53, WSB1, WSB2, XPO4, XPR1, XRCC2,
XRCC4, YBEY, YEATS2, YLPM1, YME1L1, YTHDF2, ZBTB44, ZBTB7A, ZBTB9, ZC3H13, ZEB2, ZFP36L2, ZFP64, ZMIZ1, ZMYND8, ZNF143, ZNF217, ZNF253, ZNF284, ZNF468, ZNF91, ZNHIT1, ZSWIM8, ZWILCH

Set: EOL-1
